# snowflake vitreoretinal degeneration

Organism: Homo sapiens
Source: Alliance of Genome Resources disease annotations
Evidence codes: IAGP association of genotype and phenotype

An eye degenerative disease characterized by fibrillar degeneration of the vitreous humor, early-onset cataract, minute crystalline deposits in the neurosensory retina, and retinal detachment that has material basis in heterozygous mutation in KCNJ13 on chromosome 2q37.1.

Associated genes (1):
- KCNJ13 (potassium inwardly rectifying channel subfamily J member 13): implicated, IAGP

Identifier: DOID:0111570
Synonyms: snowflake degeneration in hereditary vitreoretinal degeneration; SVD; vitreoretinal degeneration, Snowflake type
Parent terms: is a autosomal dominant disease; is a retinal degeneration; is a eye degenerative disease
